Set: PMC6985208 F2
Species: Homo sapiens
Database: Enrichr library PFOCR Pathways 2023
Study: PMC6985208
Set type: genes read from a pathway figure of a published paper
Resource: https://pfocr.wikipathways.org/

Genes (12):
- NDUFS7 (NADH:ubiquinone oxidoreductase core subunit S7)
- GAPDH-PS15
- ODF2 (outer dense fiber of sperm tails 2)
- GAPDH (glyceraldehyde-3-phosphate dehydrogenase)
- UQCRC1 (ubiquinol-cytochrome c reductase core protein 1)
- ASRGL1 (asparaginase and isoaspartyl peptidase 1)
- LDHA (lactate dehydrogenase A)
- TPI1 (triosephosphate isomerase 1)
- ODF1 (outer dense fiber of sperm tails 1)
- IDH3A (isocitrate dehydrogenase (NAD(+)) 3 catalytic subunit alpha)
- GAPDHS (glyceraldehyde-3-phosphate dehydrogenase, spermatogenic)
- ACACB (acetyl-CoA carboxylase beta)
